# NDUFA4L2

Organism: Homo sapiens
Source: miEAA, NPInter mature

microRNAs (18):
hsa-miR-212-5p, hsa-miR-135b-5p, hsa-miR-326, hsa-miR-491-3p, hsa-miR-6504-3p, hsa-miR-330-3p, hsa-miR-214-5p, hsa-miR-29b-2-5p, hsa-miR-217-5p, hsa-miR-211-3p, hsa-miR-125b-5p, hsa-miR-324-3p, hsa-miR-874-3p, hsa-miR-125a-3p, hsa-miR-3064-3p, hsa-miR-204-3p, hsa-miR-29a-5p, hsa-miR-149-3p
